Organism: Homo sapiens
Source: Enrichr library PFOCR Pathways 2023
Set type: genes read from a pathway figure of a published paper
Resource: https://pfocr.wikipathways.org/

Genes (9):
- BACH1 (BTB domain and CNC homolog 1)
- CUL3 (cullin 3)
- SIRT1 (sirtuin 1)
- KEAP1 (kelch like ECH associated protein 1)
- MAF (MAF bZIP transcription factor)
- NQO1 (NAD(P)H quinone dehydrogenase 1)
- GSR (glutathione-disulfide reductase)
- HDAC2 (histone deacetylase 2)
- GCLC (glutamate-cysteine ligase catalytic subunit)

Gene set: PMC7761714 F2
Study: PMC7761714
